Gene list: PMC6684084-pntd.0007589.s007.xlsx-Sky Blue Module-NFYA TYRO3
Species: Homo sapiens
Database: Enrichr library Rummagene kinases
Study: PMC6684084
Set type: gene sets mined from supplementary tables of open-access papers
Resource: https://rummagene.com/

Genes (166):
MRPL55, PPP4R3A, RAB11FIP1, RIOK3, PITHD1, MAN1A1, DNAAF11, KIAA0232, HTR2B, HVCN1, USP32, LINS1, KIF13B, PELI3, KIF16B, ZFC3H1, SEC61A2, SMYD2, PRKAR1A, TUT7, KRABD3, ARNT, MTMR1, NCBP3, MBTPS1,
ARHGAP32, ERI1, FRS2, TKT, UGCG, MAP2K1, CYB5R2, RBM7, CCNG1, GNS, USP6, TDRD9, DPEP2, ORMDL3, SYVN1, EVI2A, KLHL11, ATP8A1, UBXN4, CXCR4, YTHDF3, MAFG, RABEP1, STAG3, PTGR3,
FLRT2, ANAPC4, CMTM8, DNAJB9, OTUB2, PIP4P1, COX20, IL17RB, PTPMT1, ANKHD1-EIF4EBP3, TMEM181, SULF2, RAB11FIP5, RRM2B, RBM48, MCOLN1, RHOBTB2, NLRP1, COQ10A, ADD3, KDM3A, MED13L, MON2, ANKHD1, INSR,
GFPT1, PDK1, TMEM263, OPN1SW, ALKBH5, CENPC, LIPA, SHOC2, NAPRT, HSPA13, PIM2, NGLY1, PCMTD2, ZZZ3, PLXDC2, AKIRIN1, UPF3B, SKIC2, SOAT1, HEXA, OCEL1, GPRC5D, EPDR1, HPS3, SRSF11,
DCUN1D1, GPNMB, CHD3, MPC1, IPO13, CREG1, PCNX4, ARG2, IK, SNX29, MFHAS1, ITGA6, NOXA1, ALDH1A1, CCDC91, INPP5F, TXNDC16, ACAP1, CAMK2D, LNX2, N4BP2, GOLM2, SNX29P2, SELENOP, EIF1AY,
SERPINI1, DNAJC2, CNNM3, ZNF24, CEP70, CHPT1, STRBP, IFT81, UBAP1, LTA4H, PRCP, FRRS1, PCGF1, AHI1, PIAS2, PPM1L, SPART, TLR7, PDE3B, ASB1, ABCA7, PABPC1L, FKBP9, TBC1D10C, RANBP10,
STAG1, FDX1, EPB41, OSBPL8, DAG1, RC3H1, SMIM18, KCNJ5, SUDS3, HES6, UBR5, EIF1AX, HTRA4, EPHB6, GDE1, RMDN2
